Organism: Homo sapiens
Source: Enrichr library Rare Diseases AutoRIF Gene Lists
Set type: genes associated with a disease
Resource: https://amp.pharm.mssm.edu/geneshot/

Genes (129):
ABCG2, ABL1, ABO, ADM, ARHGEF1, ASXL1, ATM, BAALC, BAD, BAX, BCL2, BCL2L1, BCR, CA2, CALR, CASP3, CBFB, CBL, CCK, CCNB1, CD14, CD19, CD2, CD33, CD34,
CD36, CD38, CD4, CD40, CD44, CD5, CD7, CD80, CDK4, CDKN1A, CDKN1B, CDKN2A, CEBPA, CR1, CR2, CREBBP, CSF3R, CTSG, CXCR4, DCK, DEK, DNMT3A, EFS, ELL, ELN,
EPO, ERG, ETV6, EZH2, F3, FGFR1, FLT3, FUS, GALE, GAN, GATA2, GSTP1, HDAC1, HLA-A, HLA-DRB1, HOXA9, HRAS, ICAM1, IDH1, IDH2, IGF1R, INS, JAK2, KIT, KRAS,
LYN, MAG, MDM2, MECOM, MMUT, MPL, MPO, MTOR, MYB, MYC, MYH11, NF1, NOS2, NOTCH1, NPM1, NRAS, NRM, NUP98, PCNA, PGP, PML, PTGS2, PTPN11, PTPN6, PTS,
RAD51, RARA, REN, RHO, RUNX1, RUNX1T1, SCT, SETBP1, SIRT1, SMAD4, SRC, SRSF2, STAT3, SYK, TAL1, TAT, TERT, TET2, TF, TFAP2A, TFAP2C, TG, TNF, TOP2A, TP53,
TPO, TTPA, U2AF1, WT1

Gene list: Acute myeloblastic leukemia type 7
